Organism: Sus scrofa
Source: Gene Ontology annotations
Aspect: biological process
Evidence codes: IEA electronic annotation

Genes annotated directly (1):
- SQSTM1 (sequestosome 1): involved in, IEA

GO term: brown fat cell proliferation
The multiplication or reproduction of brown fat cells by cell division, resulting in the expansion of their population. A brown fat cell is a fat cell found the thermogenic form of adipose tissue found in newborns of many species.
Identifier: GO:0070342
Synonyms: brown adipocyte proliferation; brown adipose cell proliferation
Parent terms: is a fat cell proliferation
